Gene set: Primary biliary cirrhosis
Species: Homo sapiens
Database: Enrichr library DisGeNET
Set type: genes associated with a disease
Resource: https://www.disgenet.org

Genes (328):
TP53, ELMO1, CCL5, MIR425, SLC44A1, CYP3A4, IL12A, IL12RB2, TRAF1, HIF1A, PPARG, DEFB4A, TIMMDC1, HLA-DPB1, MMP9, IGFBP1, JAK2, SYCE1L, PNPLA3, LAMP1, IKZF3, IL2RA, TMED7-TICAM2, PSMA4, CD74,
RPS6KB1, CXCL9, HAMP, IL12RB1, CX3CR1, SMAD2, NQO1, CD28, TNFSF15, SQSTM1, MARCKSL1, PRKCB, GNLY, SERPINB3, APP, MS4A1, RAD51B, CD3D, MIR197, CCL27, MAS1, IL18R1, DAG1, SLC22A23, MMEL1,
SOAT1, VCAM1, KRT20, LPA, DMBT1, WLS, COL9A3, SLC51B, FASLG, SMAD3, IRF5, ABCB1, MYD88, MMP3, PDP1, PSMG4, CD1D, ATRNL1, ABCG2, SPINT1, ITGAL, ABCA1, SULT2A1, IL18, IL21-AS1,
UGT2B4, MIR505, IFNG, GABPA, UTP4, ABCB11, LINC01193, MIR223, TICAM2, STAT3, LTBR, TYK2, PDCD1, DCTN6, PRF1, CDKN2A, PTGS2, STX1A, SLC4A2, VTCN1, STAT4, GSTM1, NRAS, NR1H4, HHIP,
ARID3A, TMED7, SYNGR1, LOC105369230, ABCC4, HSPD1, IL1A, AGT, ABCC2, LINC01100, CD19, HMOX1, PDCD1LG2, DPP9, MIR7-3HG, TNPO3, DBA2, IL37, GGT1, HK1, HLA-DRB1, CYP2D6, ATM, PDZD2, ALPP,
FOXP3, WASF1, EBAG9, GGTLC3, CTLA4, KLHL1, COG6, CD80, NFKB1, IL4, VDR, SP100, PCNA, C4B, TFF3, SS18L1, ACE, CIB1, CDKN1A, ANXA11, TBC1D9, ISG20, TGFBR2, NAT10, MMP13,
IL1B, BCR, HAP1, HNF4A, NUP210, DDR1, APEX1, CDKN1B, CCR7, FGF19, PPIG, ICAM3, CD79A, SLCO1B1, ABCC3, ATN1, CD40, FOSL1, WDR11, IL16, BCL3, PRPF40A, DLST, LOX, CXCR3,
NR1I3, CXCL8, RBM45, CD9, SLC51A, CD40LG, ICAM1, NAB1, OGDH, TPMT, REN, BCL2, PDLIM3, CLEC16A, ZNRD2, CLDN14, IL5, CCDC88B, HPGDS, EXOC3L4, SPIB, NSA2, CYP7A1, CDR3, AQP4,
CLCA4, LOC102723407, LORICRIN, PML, EGF, SP140L, ACE2, IFI27, KRT7, MDM4, WNT2B, FH, MIR506, IL13, TLR2, DEFB4B, ICOS, DLAT, PRAM1, SLC22A1, IL23A, ABCB4, IL2, CALCOCO2, IGHG3,
NFYA, PDGFB, SLPI, DLEU1, CD1C, HLA-C, AIRE, TNF, APOE, DEFB1, PPARGC1A, BHMT, TNFRSF1A, POU2AF1, DBT, NOS3, BTG3, CCL20, FAS, IL12A-AS1, CHUK, TNFSF9, PDC, MAPT, HLA-A,
DGCR2, ASRGL1, PDE5A, NR1I2, NOS2, ITGB2, GLB1, B3GAT1, NPHP3, HLA-DOA, HLA-DRA, BRCA1, OPRM1, NFE2L2, ABCC5, IL10, CD58, AAAS, C4A, AMELX, DENND1B, PSMD9, SLC10A1, DCTN4, ATHS,
IL17A, UBD, TNFSF11, CXCL10, CCR5, LBR, MAP3K14, TLR4, CFTR, PDHX, TLR3, IL7R, GGTLC5P, PSC, PDK4, HLA-DQB1, COL1A1, MBL2, DCDC2, C4B_2, IL6, CD180, TLR9, MSH3, DDR2,
CD99, TNFSF10, POU2F1, FOXO3, IL12B, GGT2P, TGFB1, HGF, CST3, CCN2, PLCL2, ENTPD2, CXCR5, ARRB1, MMP2, GSTM2, GGTLC4P, JPH3, ABCC1, FOXO1, MIF, DPP8, SLC12A9, HT, LOXL2,
MIR21, CDH5, PPP1R2C
